Organism: Homo sapiens
Source: Enrichr library PFOCR Pathways 2023
Set type: genes read from a pathway figure of a published paper
Resource: https://pfocr.wikipathways.org/

Genes (20):
- CST3 (cystatin C)
- CST6 (cystatin E/M)
- CTSL (cathepsin L)
- GRP (gastrin releasing peptide)
- HSD11B1 (hydroxysteroid 11-beta dehydrogenase 1)
- IFIH1 (interferon induced with helicase C domain 1)
- IFNAR1 (interferon alpha and beta receptor subunit 1)
- IFNAR2 (interferon alpha and beta receptor subunit 2)
- IGFBP1 (insulin like growth factor binding protein 1)
- IRF1 (interferon regulatory factor 1)
- IRF2 (interferon regulatory factor 2)
- IRF9 (interferon regulatory factor 9)
- ISG15 (ISG15 ubiquitin like modifier)
- JAK1 (Janus kinase 1)
- PTGS2 (prostaglandin-endoperoxide synthase 2)
- RSAD2 (radical S-adenosyl methionine domain containing 2)
- SLC2A1 (solute carrier family 2 member 1)
- STAT1 (signal transducer and activator of transcription 1)
- STAT2 (signal transducer and activator of transcription 2)
- TYK2 (tyrosine kinase 2)

Gene set: PMC6044348 F1
Study: PMC6044348
